# Increased total neutrophil count

Organism: Homo sapiens
Source: Human Phenotype Ontology gene annotations

Abnormal increase of absolute number of neutrophils in the blood, per microliter, compared to a reference range for a given sex and age-group.

Genes with this phenotype in their diseases (23):
- ARPC5 (actin related protein 2/3 complex subunit 5): immunodeficiency 113 with autoimmunity and autoinflammation (OMIM:620565, 2/2)
- ASXL1 (ASXL transcriptional regulator 1): Systemic mastocytosis with associated hematologic neoplasm (ORPHA:98849, occasional)
- CSF3R (colony stimulating factor 3 receptor): hereditary neutrophilia (OMIM:162830, 12/12)
- IL1RN (interleukin 1 receptor antagonist): sterile multifocal osteomyelitis with periostitis and pustulosis (OMIM:612852, 1/1)
- IL36RN (interleukin 36 receptor antagonist): psoriasis 14, pustular (OMIM:614204, 14/14)
- IRF8 (interferon regulatory factor 8): immunodeficiency 32B (OMIM:226990, 1/1)
- KIT (KIT proto-oncogene, receptor tyrosine kinase): Systemic mastocytosis with associated hematologic neoplasm (ORPHA:98849, occasional)
- MEFV (MEFV innate immunity regulator, pyrin): Sweet syndrome (ORPHA:3243, frequent); autosomal recessive familial Mediterranean fever (OMIM:249100)
- MVK (mevalonate kinase): hyperimmunoglobulinemia D with periodic fever (OMIM:260920)
- OTULIN (OTU deubiquitinase with linear linkage specificity): autoinflammation, panniculitis, and dermatosis syndrome, autosomal dominant (OMIM:621030, 2/2); autoinflammation, panniculitis, and dermatosis syndrome, autosomal recessive (OMIM:617099, 3/3)
- PIK3CD (phosphatidylinositol-4,5-bisphosphate 3-kinase catalytic subunit delta): immunodeficiency 14b, autosomal recessive (OMIM:619281, 1/1)
- PTPN6 (protein tyrosine phosphatase non-receptor type 6): Sweet syndrome (ORPHA:3243, frequent)
- RAC2 (Rac family small GTPase 2): neutrophil immunodeficiency syndrome (OMIM:608203, 1/1)
- RELB (RELB proto-oncogene, NF-kB subunit): immunodeficiency 53 (OMIM:617585, 3/3)
- SLC35C1 (solute carrier family 35 member C1): Leukocyte adhesion deficiency type II (ORPHA:99843, very frequent)
- SRSF2 (serine and arginine rich splicing factor 2): Systemic mastocytosis with associated hematologic neoplasm (ORPHA:98849, occasional)
- TBK1 (TANK binding kinase 1): Herpes simplex virus encephalitis (ORPHA:1930, frequent)
- TET2 (tet methylcytosine dioxygenase 2): Systemic mastocytosis with associated hematologic neoplasm (ORPHA:98849, occasional)
- TICAM1 (TIR domain containing adaptor molecule 1): Herpes simplex virus encephalitis (ORPHA:1930, frequent)
- TLR3 (toll like receptor 3): Herpes simplex virus encephalitis (ORPHA:1930, frequent)
- TRAF3 (TNF receptor associated factor 3): Herpes simplex virus encephalitis (ORPHA:1930, frequent)
- UNC93B1 (unc-93B1 regulator of TLR signaling): Herpes simplex virus encephalitis (ORPHA:1930, frequent)
- ZNFX1 (zinc finger NFX1-type containing 1): immunodeficiency 91 and hyperinflammation (OMIM:619644, 1/4)

Genes in whose patients this phenotype was looked for and not seen (1):
- SLC35C1 : leukocyte adhesion deficiency type II (OMIM:266265, 0/2)

Identifier: HP:0011897
Synonyms: Increased blood neutrophil counts; Neutrophilia
Parent terms: is a Abnormal total neutrophil count
